# hb (hunchback)

Organism: Drosophila melanogaster
Source: UniBind robust binding sites
Method: ChIP-seq peaks with a well-placed motif match, within 500 bases of a transcription start site

Genes with a site, most supported first (731):
lncRNA:CR44218, asRNA:CR46262, Plc21C, Rab5, Axud1, dpp, Elba2, toc, copia{}298, drm, ed, mxt, CG11927, CG15625, CG31650, CG33995, CG44000, CG44001, ND-13A, Nin, cl, CG7382, nrv2, uif, muc,
lncRNA:CR44082, RapGAP1, wol, SoxN, numb, gcm2, Trx2, Ndf, Pten, aurB, Stam, salr, Pex19, lncRNA:CR44594, CG6583, crok, mir-967, FBtr0304239_df_nrg, FBtr0472779_df_nrg, nub, CG16815, esg, lncRNA:CR45293, chif, CG5888,
dac, H{}3367, GCS2beta, CG5131, ncm, CG15160, Polr1D, brat, spi, spir, cad, bur, Mcm10, Clamp, 1360{}1967, lncRNA:CR44126, tRNA:Asn-GTT-1-3, tRNA:Asn-GTT-1-2, Tsp42Ee, CG1620, Drat, lncRNA:CR45267, LRP1, asRNA:CR45132, roo{}1670,
lola, CG12391, shn, E(Pc), inv, Dyb, lncRNA:CR30055, lncRNA:CR45266, sca, vg, Shrm, snoRNA:Me28S-C3227b, snoRNA:Me28S-C3227a, snoRNA:Me18S-C1366, Uhg5, dup, SRPK, tRNA:Ala-TGC-2-1, tRNA:Ala-TGC-1-1, CG14478, MESR4, CG42561, grh, asRNA:CR45270, imd,
Dp1, rib, HnRNP-K, Lrt, shg, CG9485, lncRNA:CR44764, lncRNA:CR45153, mAChR-A, lncRNA:CR44813, mdg1{}885, lncRNA:CR45805, klar, sty, CG11357, CG13716, CG34266, AlaRS-m, Fitm, shep, sif, CG46320, dikar, velo, Sbds,
CG10077, Galphai, FB{}nmo[FB], NOF{}nmo-FB-NOF, MED24, fry, CG16717, simj, tna, FoxK, scyl, lncRNA:CR44723, lncRNA:CR43887, DEF8, CG10948, Wbp2, cmb, Sox21a, bmm, Tdrd3, NHP2, CG13465, Brd, lncRNA:marge, AGO2,
S{}AGO2[S1008], hzg, mRpS31, lncRNA:CR43950, lncRNA:CR45998, Taf4, Nrt, Pop5, CycT, rpr, Sfxn2, Clc, CG17233, CG6951, TfAP-2, Csp, H{}2194, Stalker4{}3933, MTA1-like, Sec23, cas, Gasp, alphaTub84B, Alh, lncRNA:CR44937,
hb, lncRNA:CR43130, ScsbetaA, neur, hyx, pum, MED6, Naa80, Glut4EF, TAF1B, Invadolysin, Mcm5, Art1, lncRNA:CR45595, lncRNA:CR46351, lncRNA:CR46238, CG8773, sqd, sisRNA:CR46363, kibra, SIDL, CG12241, Hsc70-4, lncRNA:bxd, lncRNA:CR43617,
lncRNA:iab8, HMS-Beagle{}4853, Ssdp, FBgn0259704, FBgn0259705, sqz, lncRNA:CR43258, cic, Orp8, Stat92E, Synd, E2f1, Eip93F, lncRNA:CR43654, cnc, Rad60, EloA, pnt, CG33111, eIF4G2, CG13603, CG5902, KrT95D, Mettl3, Lnk,
E(spl)m4-BFM, gro, Ser, larp, lncRNA:CR43126, Hrb98DE, jockey{}2957, Ptp99A, heca, dco, PNPase, Gprk2, CG1910, heph, PlexA, Cyp4g1, SkpA, Hmt4-20, RpL22, lncRNA:CR44966, usp, Actn, ph-p, Grp170, Raf,
sgg, N, cib, CG32772, Tre1, Cph, CG1677, CG2059, Nek2, Corp, Trf4-1, oc, BCL7-like, Zdhhc8, CG1354, Atg8a, Klp10A, l(1)10Bb, Gapvd1, dsh, Drak, lncRNA:CR44556, Chpf, CG11178, CG6340,
lncRNA:CR45608, mir-2491, H{}2456, FBtr0304314_df_nrg, FBtr0472830_df_nrg, INE-1{}1753, spen, CG33635, INE-1{}2500, lncRNA:CR44220, aop, CG9663, Spindly, IFT57, Reph, INE-1{}4982, tkv, H15, Lam, Hel25E, Nhe3, Hrb27C, lncRNA:CR46196, CG13784, pes,
Su(var)205, Ssb-c31a, Btk, emb, lncRNA:CR44991, CG32982, brwl, CG31710, RpL13, Dref, Trp1, RpL7, Ripalpha, lncRNA:CR44845, Cdk5alpha, Ubc2, CG6700, ab, salm, CG14937, ThrRS, Patsas, Vha68-2, asRNA:CR45330, asRNA:CR46479,
BS{}358, Eato, CG16890, S{}2327, Smg5, CycE, lncRNA:CR44974, asRNA:CR44866, Gli, mtgo, IFT46, snRNA:U5:38ABa, CG31688, TM9SF2, Fs(2)Ket, dia, Rhau, sky, CG42238, CG31624, INE-1{}2212, INE-1{}2220, Hr39, CG8671, INE-1{}4205,
CG2201, INE-1{}2257, Cul2, step, INE-1{}5547, 1360{}2792, H{}4521, gus, INE-1{}3405, Pngl, coro, wech, CG33774, ced-6, Mmp2, PCB, Galphao, psq, lncRNA:CR46409, sprt, tou, lncRNA:CR43907, atos, Mgtor, fdl,
lncRNA:CR46336, Su(z)2, Ack-like, Dp, lncRNA:CR44206, mars, Nadk1a, shot, mRpL53, CG33155, AGO1, mam, RN-tre, lncRNA:CR45277, CG10151, ckn, Khc-73, Rho1, CG8414, mir-8, FBtr0304405_df_nrg, FBtr0472709_df_nrg, Psi, Paip1, Dark,
EDTP, lncRNA:CR44417, pAbp, adp, CG5742, CG14502, sbb, sm, mir-5, mir-6-2, mir-4, mir-6-3, mir-6-1, FBtr0304330_df_nrg, FBtr0304334_df_nrg, FBtr0304348_df_nrg, FBtr0304358_df_nrg, FBtr0304445_df_nrg, FBtr0304531_df_nrg, FBtr0309744_df_nrg, FBtr0309748_df_nrg, FBtr0472705_df_nrg, FBtr0472706_df_nrg, FBtr0472707_df_nrg, tRNA:Glu-TTC-1-5,
snoRNA:185, DMAP1, Tcs1, Polr3K, CG10543, Treh, ktub, cv-2, CG10321, px, apt, Rpn8, Slik, Ir60b, Letm1, ITP, miple2, CG13895, CG9205, tRNA:Glu-CTC-3-8, tRNA:Glu-CTC-3-9, Gk2, Rap1, CG15822, Svil,
dos, Tet, CG32485, Usp5, BtbVII, Larp4B, CG32264, PIG-B, CG32263, nab, lncRNA:CR44529, ago, Cip4, Src64B, CG13711, asRNA:CR45160, Ldh, lncRNA:CR44522, SP1173, corn, CG7565, Unr, Gug, CG43163, hry,
CG4452, path, Ciz1, iPLA2-VIA, lncRNA:CR46004, CG8003, CG32066, Sema5c, Sox21b, D, fz, stwl, copia{}997, Trl, CG42507, Tom, Ocho, CG5114, Toll-6, comm, Pka-C3, Diap1, asRNA:CR45865, CG9705, mus302,
Pep, CG7484, Ndfip, Krn, Eip75B, lncRNA:CR43280, CR34254, INE-1{}4628, CG14073, lncRNA:CR44676, Deaf1, Fibp, Prp3, Mi-2, eRF1, kni, Pitslre, CG4042, siz, Ac78C, INE-1{}5893, CG12974, pzg, Neu2, INE-1{}2759,
jockey{}2690, jockey2{}3298, INE-1{}3695, H{}3861, Quasimodo{}3869, CG31522, asRNA:CR43629, Ubc6, asRNA:CR44019, Rga, Atu, Atg17, Rm62, pb, Antp, INE-1{}1726, Dpck, H{}1735, CG10055, lap, H{}1248, grn, bel, alpha-Man-IIa, Task7,
CG9399, Unc-115a, dmt, CG46467, Best1, Rfx, hth, pros, Lk6, COX5A, glo, grsm, Spc25, CG8483, yrt, rin, Hrb87F, kmr, Cyp6d5, cv-c, l(3)L1231, Dph2, Polr2G, CG42404, Tm1,
Fbxl7, gish, ss, abd-A, bard, Vha100-2, FBgn0264751, fru, 1360{}4814, dnk, Smu1, Hs6st, Syp, tRNA:Thr-CGT-1-2, tRNA:Thr-CGT-1-1, lncRNA:Hsromega, INE-1{}5764, mod(mdg4), CheB93a, scaRNA:MeU5-G38, pit, Polr3F, PyK, CG5346, CG6937,
CG33107, loco, wake, snRNA:U6:96Aa, snRNA:U6:96Ab, tld, CycB3, CG33095, CG33096, XNP, Gnpat, jigr1, Nf1, E(spl)malpha-BFM, scrib, CG34353, asRNA:CR46452, beat-VI, Sirt7, asRNA:CR46107, mir-279, FBtr0304463_df_nrg, FBtr0472724_df_nrg, alph, Rpp14a,
CG7950, CG34433, bnk, lncRNA:CR45052, INE-1{}5315, Arl4, INE-1{}5517, INE-1{}5916, zfh2, INE-1{}1948, eIF4G1, mGluR, toy, INE-1{}3329, INE-1{}5431, INE-1{}3958, INE-1{}5483, INE-1{}5485, INE-1{}3976, ewg, y, l(1)sc, CG3638, mip130, Edem1,
csw, CG2924, Tlk, ec, lncRNA:roX1, Vap33, fzr, ctp, HMS-Beagle{}2418, CG32767, lncRNA:CR45668, ND-B16.6, kdn, CG43736, ogre, bou, lncRNA:CR43837, Sxl, unc-119, CBP, lncRNA:CR45533, fs(1)h, sdt, Nrg, CAH3,
Moe, mei-P26, mgl, Hex-A, Ptpmeg2, CG2889, nocte, ras, lncRNA:CR44766, Tango5, CG43901, CG2145, Sk1, Amun, Ten-a, LIMK1, Sec16, Smr, asRNA:CR45623, CG15743, HDAC4, RpS15Aa, lncRNA:CR44621, lncRNA:CR44655, mamo,
ben, NetA, pdgy, lncRNA:CR44831, CG8924, eas, CG9921, Dsp1, eIF4H1, goe, wcy, CG5004, RpS5a, Fim, RhoGAPp190, CG8142, Ucp4A, upd1, zld, run, fliI, tty, bbx, DIP1, Usp2,
wap, CG12576, Cp110, S6kII, lncRNA:CR43656, INE-1{}3786
